Disease: Acute erythroleukemia
Species: Homo sapiens
Database: Comparative Toxicogenomics Database
Identifier: MESH:C535673

Marker or mechanism genes (8):
- KMT2A (lysine methyltransferase 2A): PMID 30926971
- RB1 (RB transcriptional corepressor 1): PMID 30926971
- NPM1 (nucleophosmin 1): PMID 30926971
- HOXB9 (homeobox B9): PMID 30926971
- NUP98 (nucleoporin 98 and 96 precursor): PMID 30926971
- TP53 (tumor protein p53): PMID 30926971
- DDX41 (DEAD-box helicase 41): PMID 30926971
- FLT3 (fms related receptor tyrosine kinase 3): PMID 30926971
